Bartonella vinsonii subsp. berkhoffii: curated Gene Ontology annotations
Source: UniProt-GOA
Evidence codes: ISS sequence or structural similarity

dihydrolipoyllysine-residue succinyltransferase activity (molecular function, GO:0004149)
- sucB (Dihydrolipoyllysine-residue succinyltransferase component of 2-oxoglutarate dehydrogenase complex): enables, ISS
